ENTPD8 (Homo sapiens): relations recorded in MSigDB transcription factor motif sets

ENTPD8 has its expression controlled by ELK1; SP1.